# Pes planus (part 1 of 2)

Organism: Homo sapiens
Source: Human Phenotype Ontology gene annotations

A foot where the longitudinal arch of the foot is in contact with the ground or floor when the individual is standing; or, in a patient lying supine, a foot where the arch is in contact with the surface of a flat board pressed against the sole of the foot by the examiner with a pressure similar to that expected from weight bearing; or, the height of the arch is reduced.

Genes with this phenotype in their diseases (397):
- ABL1: congenital heart defects and skeletal malformations syndrome (OMIM:617602, 1/6)
- ACTA2: Familial thoracic aortic aneurysm and aortic dissection (ORPHA:91387, occasional)
- ADGRV1: Genetic epilepsy with febrile seizure plus (ORPHA:36387, very rare)
- ADNP: ADNP-related multiple congenital anomalies - intellectual disability - autism spectrum disorder (OMIM:615873, 3/10)
- AEBP1: Ehlers-Danlos syndrome, classic-like, 2 (OMIM:618000, 5/5); Classical-like Ehlers-Danlos syndrome type 2 (ORPHA:536532, very frequent)
- AFF3: KINSSHIP syndrome (OMIM:619297, 2/18)
- AGA: Aspartylglucosaminuria (ORPHA:93, occasional)
- AHCY (adenosylhomocysteinase): S-adenosylhomocysteine hydrolase deficiency (ORPHA:88618, occasional)
- AHDC1: AHDC1-related intellectual disability - obstructive sleep apnea - mild dysmorphism syndrome (OMIM:615829, 3/11)
- ALDH18A1: Autosomal dominant cutis laxa (ORPHA:90348, very rare)
- ALDH3A2: Sjögren-Larsson syndrome (ORPHA:816, occasional)
- ALG14: Congenital myasthenic syndrome with glycosylation defect (ORPHA:353327, frequent)
- ALG2: congenital myasthenic syndrome 14 (OMIM:616228, 3/5); Congenital myasthenic syndrome with glycosylation defect (ORPHA:353327, frequent)
- ALMS1: Alstrom syndrome (OMIM:203800); Alström syndrome (ORPHA:64, frequent)
- AMMECR1 (AMMECR nuclear protein 1): midface hypoplasia, hearing impairment, elliptocytosis, and nephrocalcinosis (OMIM:300990)
- AMOTL1: craniofaciocardiohepatic syndrome (OMIM:621192, 1/1)
- ANOS1: Kallmann syndrome (ORPHA:478, occasional)
- AP1G1 (adaptor related protein complex 1 subunit gamma 1): Usmani-Riazuddin syndrome, autosomal dominant (OMIM:619467, 1/7)
- AP4B1: hereditary spastic paraplegia 47 (OMIM:614066, occasional); Severe intellectual disability and progressive spastic paraplegia (ORPHA:280763, occasional)
- AP4E1: Severe intellectual disability and progressive spastic paraplegia (ORPHA:280763, occasional)
- AP4M1: Severe intellectual disability and progressive spastic paraplegia (ORPHA:280763, occasional)
- AP4S1: Severe intellectual disability and progressive spastic paraplegia (ORPHA:280763, occasional)
- APC2: Sotos syndrome (ORPHA:821, occasional)
- ARHGAP19: Charcot-Marie-Tooth disease type 2KK (OMIM:621466, 4/7)
- ARX: intellectual disability, X-linked, with or without seizures, ARX-related (OMIM:300419, 3/4)
- ASCC3: intellectual developmental disorder, autosomal recessive 81 (OMIM:620700, 1/11)
- ASPH: facial dysmorphism-lens dislocation-anterior segment abnormalities-spontaneous filtering blebs syndrome (OMIM:601552, 1/2)
- ASXL3: Bainbridge-Ropers syndrome (OMIM:615485, 1/12); Bainbridge-Ropers syndrome (ORPHA:352577, occasional)
- ATCAY: Cayman type cerebellar ataxia (OMIM:601238, 5/5)
- ATP6AP2: X-linked intellectual disability, Hedera type (ORPHA:93952, occasional)
- ATP6V0A2: Wrinkly skin syndrome (ORPHA:2834, very frequent); wrinkly skin syndrome (OMIM:278250, 1/1); autosomal recessive cutis laxa type 2A (OMIM:219200)
- ATP6V1B2 (ATPase H+ transporting V1 subunit B2): Zimmermann-Laband syndrome (ORPHA:3473, occasional); Autosomal dominant deafness-onychodystrophy syndrome (ORPHA:79499, occasional)
- ATP6V1E1: autosomal recessive cutis laxa type 2C (OMIM:617402)
- ATP7A: occipital horn syndrome (OMIM:304150); Occipital horn syndrome (ORPHA:198, occasional)
- ATR: Seckel syndrome 1 (OMIM:210600)
- ATRX: intellectual disability-hypotonic facies syndrome, X-linked, 1 (OMIM:309580)
- B3GALT6: spondyloepimetaphyseal dysplasia with joint laxity, type 1, with or without fractures (OMIM:271640, 3/5)
- B3GAT3: Larsen-like syndrome, B3GAT3 type (OMIM:245600, 3/4)
- B4GALT7: Ehlers-Danlos syndrome, spondylodysplastic type, 1 (OMIM:130070); B4GALT7-related spondylodysplastic Ehlers-Danlos syndrome (ORPHA:75496, very frequent)
- BAZ1B: Williams syndrome (ORPHA:904, frequent)
- BCL11A: 2p15p16.1 microdeletion syndrome (ORPHA:261349, occasional)
- BCR: Distal 22q11.2 microdeletion syndrome (ORPHA:261330, frequent)
- BGN: Meester-Loeys syndrome (OMIM:300989, 5/9)
- BICD2 (BICD cargo adaptor 2): autosomal dominant childhood-onset proximal spinal muscular atrophy with contractures (OMIM:615290, 4/18)
- BPTF: neurodevelopmental disorder with dysmorphic facies and distal limb anomalies (OMIM:617755, 1/10)
- BRCA1: Fanconi anemia (ORPHA:84, occasional)
- BRCA2: Fanconi anemia (ORPHA:84, occasional)
- BRF1: cerebellar-facial-dental syndrome (OMIM:616202, 1/6)
- BRIP1: Fanconi anemia (ORPHA:84, occasional)
- BRWD3: intellectual developmental disorder, X-linked 93 (OMIM:300659, 1/10)
- BSCL2: Autosomal dominant spastic paraplegia type 17 (ORPHA:100998, occasional)
- BUD23: Williams syndrome (ORPHA:904, frequent)
- C12orf57: temtamy syndrome (OMIM:218340)
- CACHD1: Davis-Wells syndrome (OMIM:621566, 1/6)
- CACNA1C: neurodevelopmental disorder with hypotonia, language delay, and skeletal defects with or without seizures (OMIM:620029, 2/14)
- CADM3: Charcot-Marie-Tooth disease, axonal, type 2FF (OMIM:619519, 1/4)
- CANT1: Desbuquois dysplasia 1 (OMIM:251450)
- CBFB: cleidocranial dysplasia 2 (OMIM:620099, 2/8)
- CCDC141: Kallmann syndrome (ORPHA:478, occasional)
- CCNK: intellectual developmental disorder with hypertelorism and distinctive facies (OMIM:618147, 1/4)
- CDC42BPB: Chilton-Okur-Chung neurodevelopmental syndrome (OMIM:619841, 1/14)
- CDK10: Al Kaissi syndrome (OMIM:617694, 3/9)
- CEP152: Seckel syndrome 5 (OMIM:613823, 4/7)
- CFL2: nemaline myopathy 7 (OMIM:610687, 1/2)
- CHCHD10 (coiled-coil-helix-coiled-coil-helix domain containing 10): lower motor neuron syndrome with late-adult onset (OMIM:615048)
- CHD7: Kallmann syndrome (ORPHA:478, occasional)
- CHD8 (chromodomain helicase DNA binding protein 8): intellectual developmental disorder with autism and macrocephaly (OMIM:615032, 4/19)
- CHST3: spondyloepiphyseal dysplasia with congenital joint dislocations (OMIM:143095); Larsen-like syndrome, B3GAT3 type (OMIM:245600, 3/4)
- CIC: intellectual developmental disorder, autosomal dominant 45 (OMIM:617600, 1/5)
- CILK1: Cranioectodermal dysplasia 6 (OMIM:621337, 1/1)
- CLCN4: CLCN4-related X-linked intellectual disability syndrome (ORPHA:485350, very rare)
- CLDN11 (claudin 11): leukodystrophy, hypomyelinating, 22 (OMIM:619328, 1/3)
- CLIP2: Williams syndrome (ORPHA:904, frequent)
- CNOT3: intellectual developmental disorder with speech delay, autism, and dysmorphic facies (OMIM:618672, 1/16)
- COL12A1: Myopathic Ehlers-Danlos syndrome (ORPHA:536516, occasional)
- COL1A1: Classical Ehlers-Danlos syndrome (ORPHA:287, occasional); Ehlers-Danlos syndrome, arthrochalasia type (OMIM:130060, 1/1)
- COL1A2: Ehlers-Danlos syndrome, cardiac valvular type (OMIM:225320); Cardiac-valvular Ehlers-Danlos syndrome (ORPHA:230851, frequent); Ehlers-Danlos syndrome, arthrochalasia type, 2 (OMIM:617821)
- COL27A1: Steel syndrome (OMIM:615155, 1/2)
- COL2A1: spondyloepimetaphyseal dysplasia, Strudwick type (OMIM:184250)
- COL5A1: Classical Ehlers-Danlos syndrome (ORPHA:287, occasional); Multifocal Fibromuscular Dysplasia (OMIM:619329, 2/6); Ehlers-Danlos syndrome, classic type, 1 (OMIM:130000)
- COL5A2: Classical Ehlers-Danlos syndrome (ORPHA:287, occasional)
- COL9A1: Stickler syndrome, type 4 (OMIM:614134, 2/3)
- COL9A3: Stickler syndrome, type 6 (OMIM:620022, 3/3)
- COMP: multiple epiphyseal dysplasia type 1 (OMIM:132400, 1/1)
- COPB1: Baralle-Macken syndrome (OMIM:619255, 1/6)
- CPA6 (carboxypeptidase A6): Genetic epilepsy with febrile seizure plus (ORPHA:36387, very rare)
- CREBBP: Rubinstein-Taybi syndrome due to CREBBP mutations (OMIM:180849)
- CRKL: Distal 22q11.2 microdeletion syndrome (ORPHA:261330, frequent)
- CRLF1: Cold-induced sweating syndrome 1 (OMIM:272430)
- CSGALNACT1: skeletal dysplasia, mild, with joint laxity and advanced bone age (OMIM:618870, 2/3)
- CTCF: CTCF-related neurodevelopmental disorder (OMIM:615502, 3/46)
- CTSC: Haim-Munk syndrome (OMIM:245010); Haim-Munk syndrome (ORPHA:2342, frequent)
- CUL4B: intellectual developmental disorder, X-linked, syndromic, Cabezas type (OMIM:300354, 1/18)
- CUL7: 3M syndrome 1 (OMIM:273750, 2/2)
- CWC27 (CWC27 spliceosome associated cyclophilin): metaphyseal chondrodysplasia-retinitis pigmentosa syndrome (OMIM:250410, 1/10); Brachydactyly-short stature-retinitis pigmentosa syndrome (ORPHA:166035, occasional)
- DACT1: Townes-Brocks syndrome (ORPHA:857, frequent)
- DCC: Kallmann syndrome (ORPHA:478, occasional)
- DHX30 (DExH-box helicase 30): neurodevelopmental disorder with severe motor impairment and absent language (OMIM:617804, 3/12)
- DLG4: intellectual developmental disorder 62 (OMIM:618793, 1/3)
- DMD (dystrophin): Becker muscular dystrophy (ORPHA:98895, occasional)
- DNAJC30: Williams syndrome (ORPHA:904, frequent)
- DPAGT1: Congenital myasthenic syndrome with glycosylation defect (ORPHA:353327, frequent)
- DPH1: Craniofacial dysplasia-short stature-ectodermal anomalies-intellectual disability syndrome (ORPHA:459061, frequent); developmental delay with short stature, dysmorphic facial features, and sparse hair 1 (OMIM:616901, 1/8)
- DPH2 (diphthamide biosynthesis 2): Craniofacial dysplasia-short stature-ectodermal anomalies-intellectual disability syndrome (ORPHA:459061, frequent)
- DPH5: neurodevelopmental disorder with short stature, prominent forehead, and feeding difficulties (OMIM:620070, 1/4)
- DPM3: DPM3-CDG (ORPHA:263494, frequent)
- DUSP6: Kallmann syndrome (ORPHA:478, occasional)
- DYM: Dyggve-Melchior-Clausen disease (OMIM:223800, 3/15)
- EBF3: Distal deletion 10q syndrome (ORPHA:96148, occasional)
- EFEMP1: cutis laxa, autosomal recessive, type 1d (OMIM:620780, 2/2)
- EFEMP2 (EGF-like fibulin extracellular matrix protein 2): Familial thoracic aortic aneurysm and aortic dissection (ORPHA:91387, occasional)
- EGR2 (early growth response 2): Charcot-Marie-Tooth disease type 3 (OMIM:145900, 1/1)
- EHMT1: Kleefstra syndrome 1 (OMIM:610253, 30/125)
- EIF3F: intellectual developmental disorder, autosomal recessive 67 (OMIM:618295, 3/20)
- EIF4H: Williams syndrome (ORPHA:904, frequent)
- EIF5A: Faundes-Banka syndrome (OMIM:619376, 3/7)
- ELN: Autosomal dominant cutis laxa (ORPHA:90348, very rare); Williams syndrome (ORPHA:904, frequent); Familial thoracic aortic aneurysm and aortic dissection (ORPHA:91387, occasional)
- EMILIN1: neuronopathy, distal hereditary motor, autosomal dominant 10 (OMIM:620080, 3/7)
- EMX2: Kallmann syndrome (ORPHA:478, occasional)
- EP300: Rubinstein-Taybi syndrome due to CREBBP mutations (OMIM:180849)
- ERCC4: Fanconi anemia (ORPHA:84, occasional)
- ERI1: spondyloepimetaphyseal dysplasia, Guo-Campeau type (OMIM:620663, 2/2)
- EXOC6B: spondyloepimetaphyseal dysplasia with joint laxity, type 3 (OMIM:618395)
- EXT2: seizures-scoliosis-macrocephaly syndrome (OMIM:616682)
- FAAP100: Fanconi anemia (ORPHA:84, occasional)
- FAM177A1: neurodevelopmental disorder with white matter abnormalities and gait disturbance (OMIM:621152, 2/2)
- FANCA: Fanconi anemia (ORPHA:84, occasional)
- FANCB: Fanconi anemia (ORPHA:84, occasional)
- FANCC (FA complementation group C): Fanconi anemia (ORPHA:84, occasional)
- FANCD2: Fanconi anemia (ORPHA:84, occasional)
- FANCE: Fanconi anemia (ORPHA:84, occasional)
- FANCF (FA complementation group F): Fanconi anemia (ORPHA:84, occasional)
- FANCG: Fanconi anemia (ORPHA:84, occasional)
- FANCI: Fanconi anemia (ORPHA:84, occasional)
- FANCL: Fanconi anemia (ORPHA:84, occasional)
- FANCM: Fanconi anemia (ORPHA:84, occasional)
- FBLN5: Autosomal dominant cutis laxa (ORPHA:90348, very rare)
- FBN1: progeroid and marfanoid aspect-lipodystrophy syndrome (OMIM:616914); Shprintzen-Goldberg syndrome (ORPHA:2462, very frequent); Marfan syndrome (OMIM:154700, 27/53); 1 more
- FBXO11 (F-box protein 11): intellectual developmental disorder with dysmorphic facies and behavioral abnormalities (OMIM:618089, 2/20)
- FBXO22: Tayoun-Maawali syndrome (OMIM:621184, 1/15)
- FEZF1: Kallmann syndrome (ORPHA:478, occasional)
- FGD1 (FYVE, RhoGEF and PH domain containing 1): Aarskog-Scott syndrome (ORPHA:915, occasional); Aarskog-Scott syndrome, X-linked (OMIM:305400, 1/1)
- FGF13: Genetic epilepsy with febrile seizure plus (ORPHA:36387, very rare)
- FGF17: Kallmann syndrome (ORPHA:478, occasional)
- FGF8: Kallmann syndrome (ORPHA:478, occasional)
- FGFR1 (fibroblast growth factor receptor 1): Kallmann syndrome (ORPHA:478, occasional)
- FIBP: tall stature-intellectual disability-renal anomalies syndrome (OMIM:617107, occasional)
- FKBP14: Ehlers-Danlos syndrome, kyphoscoliotic type, 2 (OMIM:614557, 7/7); Kyphoscoliotic Ehlers-Danlos syndrome due to FKBP22 deficiency (ORPHA:300179, very frequent)
- FKBP6: Williams syndrome (ORPHA:904, frequent)
- FLI1: Jacobsen syndrome (ORPHA:2308, frequent)
- FLNA: FLNA-related X-linked myxomatous valvular dysplasia (ORPHA:555877, occasional); Melnick-Needles syndrome (OMIM:309350)
- FLNB: spondylocarpotarsal synostosis syndrome (OMIM:272460); Spondylocarpotarsal synostosis (ORPHA:3275, occasional)
- FLRT3 (fibronectin leucine rich transmembrane protein 3): Kallmann syndrome (ORPHA:478, occasional)
- FMR1: fragile X syndrome (OMIM:300624); Fragile X syndrome (ORPHA:908, very frequent)
- FOXE3: Familial thoracic aortic aneurysm and aortic dissection (ORPHA:91387, occasional)
- FOXG1: FOXG1 disorder (OMIM:613454)
- GABRA1: Dravet syndrome (ORPHA:33069, occasional)
- GABRD: Genetic epilepsy with febrile seizure plus (ORPHA:36387, very rare)
- GABRG2: Genetic epilepsy with febrile seizure plus (ORPHA:36387, very rare); Dravet syndrome (ORPHA:33069, occasional)
- GAN: giant axonal neuropathy 1 (OMIM:256850)
- GARS1: neuronopathy, distal hereditary motor, type 5A (OMIM:600794, occasional)
- GATA4: 8p23.1 microdeletion syndrome (ORPHA:251071, occasional)
- GDF11: vertebral hypersegmentation and orofacial anomalies (OMIM:619122, 1/6)
- GDF5: symphalangism, proximal, 1B (OMIM:615298)
- GDF6: multiple synostoses syndrome 4 (OMIM:617898)
- GFPT1: Congenital myasthenic syndrome with glycosylation defect (ORPHA:353327, frequent)
- GJA5: chromosome 1q21.1 deletion syndrome (OMIM:612474, 1/21)
- GJA8: chromosome 1q21.1 deletion syndrome (OMIM:612474, 1/21)
- GMPPB: Congenital myasthenic syndrome with glycosylation defect (ORPHA:353327, frequent)
- GNB1: intellectual developmental disorder, autosomal dominant 42 (OMIM:616973, 1/13)
- GNPTG: GNPTG-mucolipidosis (OMIM:252605, 3/3)
- GON4L: Li-Takada-Miyake syndrome (OMIM:621212, 2/2)
- GORAB (golgin, RAB6 interacting): Geroderma osteodysplastica (ORPHA:2078, occasional)
- GRIA3: X-linked intellectual disability due to GRIA3 mutations (ORPHA:364028, occasional)
- GRIN2B: intellectual developmental disorder, autosomal dominant 6, with or without seizures (OMIM:613970, 1/6)
- GRIN2D: developmental and epileptic encephalopathy, 46 (OMIM:617162, 2/2)
- GTF2I: Williams syndrome (ORPHA:904, frequent)
- GTF2IRD1: Williams syndrome (ORPHA:904, frequent)
- GTF2IRD2: Williams syndrome (ORPHA:904, frequent)
- GTPBP1: neurodevelopmental disorder with characteristic facial and ectodermal features and tetraparesis 1 (OMIM:620888, 1/2)
- GTPBP2: Jaberi-Elahi syndrome (OMIM:617988, 6/11)
- H3-3B: Bryant-Li-Bhoj neurodevelopmental syndrome 2 (OMIM:619721, 1/13)
- H4C11: Tessadori-van Haaften neurodevelopmental syndrome 2 (OMIM:619759, 1/1)
- H4C5: Tessadori-Van Haaften neurodevelopmental syndrome 3 (OMIM:619950, 2/17)
- HCN1: Genetic epilepsy with febrile seizure plus (ORPHA:36387, very rare)
- HDAC8: Wilson-Turner syndrome (ORPHA:3459, very frequent)
- HEATR3: Diamond-Blackfan anemia 21 (OMIM:620072, 3/6)
- HERC1: macrocephaly, dysmorphic facies, and psychomotor retardation (OMIM:617011, 2/2); Megalencephaly-severe kyphoscoliosis-overgrowth syndrome (ORPHA:457359, occasional)
- HESX1: Kallmann syndrome (ORPHA:478, occasional)
- HEY2: Familial thoracic aortic aneurysm and aortic dissection (ORPHA:91387, occasional)
- HIVEP2: intellectual developmental disorder, autosomal dominant 43 (OMIM:616977, 1/3)
- HK1: neurodevelopmental disorder with visual defects and brain anomalies (OMIM:618547, 2/7)
- HNRNPH2: intellectual developmental disorder, X-linked, syndromic, Bain type (OMIM:300986, 2/6)
- HNRNPK: Neurodevelopmental disorder-craniofacial dysmorphism-cardiac defect-skeletal anomalies syndrome due to a point mutation (ORPHA:453504, occasional); Neurodevelopmental disorder-craniofacial dysmorphism-cardiac defect-skeletal anomalies syndrome due to 9q21.3 microdeletion (ORPHA:352665, occasional)
- HOXA13: hand-foot-genital syndrome (OMIM:140000, 2/2)
- HS6ST1: Kallmann syndrome (ORPHA:478, occasional)
- HSPG2: Schwartz-Jampel syndrome type 1 (OMIM:255800, 3/21); Schwartz-Jampel syndrome (ORPHA:800, very frequent)
- IARS2: cataract-growth hormone deficiency-sensory neuropathy-sensorineural hearing loss-skeletal dysplasia syndrome (OMIM:616007)
- IFITM5: osteogenesis imperfecta type 5 (OMIM:610967, 3/17)
- IL17RD (interleukin 17 receptor D): Kallmann syndrome (ORPHA:478, occasional)
- IPO8: VISS syndrome (OMIM:619472, 5/7); Loeys-Dietz syndrome (ORPHA:60030, very frequent)
- IQSEC2: Microduplication Xp11.22p11.23 syndrome (ORPHA:217377, frequent)
- JARID2: developmental delay with variable intellectual disability and dysmorphic facies (OMIM:620098, 2/16)
- JKAMP: neurodevelopmental disorder with seizures and impaired intellectual and language development (OMIM:621533, 2/2)
- KAT6A: autosomal dominant intellectual disability-craniofacial anomalies-cardiac defects syndrome (OMIM:616268, 4/5)
- KCNH1 (potassium voltage-gated channel subfamily H member 1): Zimmermann-Laband syndrome (ORPHA:3473, occasional)
- KCNN3: Zimmermann-Laband syndrome (ORPHA:3473, occasional)

Identifier: HP:0001763
Synonyms: Flat feet; Flat foot
Parent terms: is a Abnormal foot morphology
Child terms with annotated genes: Skewfoot (10)
